Organism: Bos taurus
Source: Gene Ontology annotations
Aspect: biological process
Evidence codes: IBA biological aspect of ancestor; IEA electronic annotation; ISS sequence or structural similarity

Genes annotated directly (8):
- KNG1 (kininogen 1): involved in, IBA; IEA
- PLXNB3 (plexin B3): involved in, IBA; IEA
- PLXND1 (plexin D1): involved in, IBA
- HRG (histidine rich glycoprotein): involved in, IEA; ISS
- RIPOR2 (RHO family interacting cell polarization regulator 2): involved in, ISS
- ADAM10 (ADAM metallopeptidase domain 10): involved in, ISS; IEA
- PLXNB1 (plexin B1): involved in, IBA; IEA
- RASA1 (RAS p21 protein activator 1): involved in, IEA; ISS

Genes annotated directly: involved in, IEA (11):
- PDE3B (phosphodiesterase 3B)
- DSCAM
- FBLN1 (fibulin 1)
- DUSP1 (dual specificity phosphatase 1)
- RND1 (Rho family GTPase 1)
- SEMA4D (semaphorin 4D)
- MIA3 (MIA SH3 domain ER export factor 3)
- EPHB2 (EPH receptor B2)
- ACVRL1 (activin A receptor like type 1)
- ANGPT1 (angiopoietin 1)
- EPHA4 (EPH receptor A4)

Further genes annotated to more specific terms (125):
MAD2L2, DMTN, JAG1, GLI3, LAX1, SMAD7, SOCS1, CD9, PLET1, SCRIB, ARG2, PLA2G5, BMP6, TNFRSF21, BMP4, CDH1, THBS1, YTHDF2, SDC4, FOXJ1, P00974, TWSG1, AKT1, LAPTM5, CDKN2A,
HOXA7, BCL6, FGL1, PDCD1LG2, DLC1, IRF1, CSK, PTPN22, TBCD, WNT1, ILDR2, PRKG1, NOS3, MAPK7, ITGB1BP1, SPRY4, TBX21, ABCA12, AP1AR, VTCN1, SERPINE2, PRKAR1A, MELTF, SPOCK1, ADIPOQ,
GCNT2, FZD7, CYP1B1, KANK1, LOC507201, PTPRC, ADAMTS18, PDCD1, GLMN, MYOC, RHOA, IL4I1, LOXL3, CTLA4, SOCS5, EFNA1, APOD, IHH, SH2B3, UFL1, LGALS9, IL10, MMP12, PPM1F, PLA2G2D3,
LOC615045, TMEM131L, CD69, TACSTD2, TMX1, GTPBP4, RC3H2, ANXA1, ALOX12, RC3H1, SEMA3E, PODXL, CBLB, TIGIT, NF2, ZC3H8, TGFB1, PAG1, GDPD2, ADAM15, AKNA, NOTCH1, ASS1, DAPL1, ASCL2,
PHLDB2, RNF7, TIPE2, DLG5, KLF4, FYN, ZC3H12A, NOTCH4, AJAP1, VSIG4, LAG3, CEBPB, FOXP3, SWAP70, EPCAM, APOA1, WNK1, A0AAF6ZA83, PRKCD, JAK3, B4GALNT2, ARG1, VSIR, GPNMB, CD274

GO term: negative regulation of cell adhesion
Any process that stops, prevents, or reduces the frequency, rate or extent of cell adhesion.
Identifier: GO:0007162
Synonyms: down regulation of cell adhesion; down-regulation of cell adhesion; downregulation of cell adhesion
Parent terms: is a regulation of cell adhesion; is a negative regulation of cellular process
Regulates: negatively regulates cell adhesion
Child terms with annotated genes: negative regulation of cell adhesion involved in substrate-bound cell migration (2); negative regulation of cell-substrate adhesion (33); negative regulation of cell-cell adhesion (98); negative regulation of cell adhesion mediated by integrin (5)
